positive regulation of defense response
Homo sapiens, Harmonizome dataset GO Biological Process Annotations 2025

Any process that activates or increases the frequency, rate or extent of a defense response. (Gene Ontology, GO_0031349)

Link: http://amigo.geneontology.org/amigo/term/GO:0031349
Set type: biological process
Association: gene-biological process associations from curated gene annotations
Measurement: association by literature curation

Genes (131):
MGST2 CPT1A CASP12 NKG7 IL12B MAP3K8 GBP5 TNF CCL3 TLR7 PLA2G7 ADAM8 TLR8 WNT5A NLRC4 APP POLR3D IL23A PLSCR1 NAIP FADD CEBPA SH2D1B RNF31 NLRP3
CCN4 NPAS2 LILRA5 CASP4 CYBA SERPINE1 SIGLEC16 ACOD1 IL1B NAPEPLD CASP1 IL21 MAPK13 KAT5 POLR3C ZDHHC4 TNFSF4 SETD4 LPL NLRP1 IFI35 EMILIN1 TGFB1 ETS1 IL33
CD1D CCM2 TLR3 GPRC5B POLR3G MEFV CCL1 MEF2C TLR4 GPR4 NLRP10 NMI DEFB114 FPR2 TRIM56 TSLP IFNK ZP3 TLR2 IFNG MMRN2 DHX9 IFNB1 IL2 CCR2
PDCD4 IL18 NINJ1 TNIP1 POLR3F IRGM IL16 SNCA POLR3B RIPK1 IL17RA AIM2 EMILIN2 PTGER4 S100A8 GPSM3 CCL5 NLRP12 FEM1C DDTL OPTN TLR9 CX3CL1 SLC15A4 AKIRIN2
PLA2G2A ZBP1 TRADD LRSAM1 PDE2A GRPR CAMK2N1 EREG RNF185 PYCARD UCMA AGXT S100A12 S100A9 MDK GRN RIOK3 AGTR1 CD47 GSDMD ABCC1 NFKBIZ IL15 CASP5 NFKBIA
NLRP6 TNFRSF1A HYAL2 TASL LGALS3 LGALS1
